# BIOCARTA_FMLP_PATHWAY

Organism: Mus musculus
Source: MSigDB 2026.2.Mm, BioCarta pathways

fMLP induced chemokine gene expression in HMC-1 cells. Neutrophils respond to bacterial infection by releasing reactive oxygen species that kill bacteria and by expressing chemokines that attract other immune cells to the site of infection. The multisubunit enzyme NADPH oxidase expressed by neutrophils produces reactive oxygen species rapidly released in what is known as the respiratory burst. Activity of the NADPH oxidase is induced by fMLP receptor ligands, formylated peptides from bacteria. The fMLP receptor is a G-protein coupled receptor, FPR-1, that activates Map kinase pathways and phospholipase C. Phospholipase C activation releases IP3 and calcium, activating protein kinase C and also activating the transcription factor NFAT, which contributes to activation of chemokine genes. One of the components of the NADPH oxidase is p47phox. PKC activation phosphorylates p47phox to activate NADPH oxidase activity. Activation of Map kinase cascades leads to Erk1/Erk2 dependent p47phox phosphorylation as well as activation of the Elk-1 transcription factor and chemokine gene expression. Inhibition of p38 did not affect p47phox phosphorylation, indicating that p38 is not involved in Erk1/2 activation of the NADPH oxidase. Inhibition of p38 did inhibit NADPH oxidase though, indicating that other pathways contribute to activation of this enzyme. The pathways involved in neutrophils activation are important to understand innate immune responses to bacterial infection.

Members (31):
Nfkbia, Mapk14, Nfatc2, Calm1, Nfatc3, Fpr1, Plcb1, Map2k1, Mapk1, Ppp3cb, Map3k1, Hras, Ppp3ca, Pak1, Nfatc4, Raf1, Pik3c2g, Mapk3, Elk1, Map2k3, Nfkb1, Ppp3cc, Map2k6, Ncf2, Ncf1,
Map2k2, Camk2a, Gna15, Calm3, Nfatc1, Rela
